ZNF470 (zinc finger protein 470)
Homo sapiens, ChEA3 tissue library, osteoblast

Content: genes co-expressed with the factor in samples of this tissue

Co-expressed genes (300):
SLC35A3 ZSCAN30 RSPH3 ZNF791 FAM161B GOLGB1 ZNF44 SPPL2A ZNF667 ZNF397 PURA PHC3 ANKRD12 ARID4A APC ZNF585B ZNF37A LRRC37BP1 ZFP82 KMT2E BRAF GCC2 RAB22A ZNF841 RUFY2
EFCAB6 KTN1 HOOK3 SAMD8 KIF3A ZC3H6 ATRX USF3 CNOT4 AKAP11 MTX3 ZKSCAN1 ZNF677 ZNF844 RGPD6 BMPR2 CEP290 ARID4B BMI1 ZNF605 RAB21 DDHD1 BRD10 TRIP11 NFX1
SOS1 MMAA ZNF846 BMS1P1 CECR7 ZNF148 ARL10 ZNF461 GALC TAB3 DYNC2I1 ZMYM6 KRIT1 ADGRL2 CLIP1 BOD1L1 QTMAN LMLN AGGF1 FANK1 NEK7 ANKRD26 FBXL20 NAALADL2 BCLAF3
STX7 ZNF135 ZNF708 MAP1A ZNF268 RCOR3 ZNF441 LMBRD2 SH3BP5 AAK1 ZNF570 ZNF568 UBN2 ZNF621 ARIH1 TAOK1 VTI1B TTC3P1 SLC25A36 ZNF225 CRYBG3 FER RP11-568K15.1 ACADSB ZNF471
TMEM106B KCTD18 MIGA1 EEA1 AGO3 ZNF654 MAP3K2 FAM20B ZNF611 RAB2B CCDC162P UGGT2 ZNF542P CHIC1 SPEF2 TPR LNPK WNK1 ZNF264 DDR2 NBPF12 PPM1A TMEM67 SMIM14 SPOPL
FAT1 ZNF638 OXR1 CLN5 RPS6KB1 SETD7 MBD5 LUC7L2 ZNF329 ATOSA ZNF559 CTD-2245F17.3 RBM26 LCA5 RNF170 GOLM2 SLC41A2 ZNF91 SENP6 ZDHHC21 RAD17 INO80D AC097374.2 MKLN1 SERINC1
GPR155 NADK2 KLHL27 TENT2 SECISBP2L DORIP1 HYCC2 MYO9A SLC30A9 ZNF528 ANKRD42 ZNF583 AC093642.5 HCFC2 ZNF333 EHBP1 LGALS8 DNAAF11 PPP1R3C WDR26 RIOK3 UBE2Q2P2 DENND2C KDM4C ATP11B
TCTN1 IQSEC1 PDCD6IP RP11-44F14.1 INSIG2 ALG13 TMF1 NPIPB4 ZNF84 PFN1P2 SCAI SYNE1 AKAP9 SH3YL1 ELK4 SKIL GLG1 POLI TMED10 KLF8 BPTF BICRAL ZNF160 NBPF10 ESR1
DMTF1 ARHGEF6 PJA2 ABHD18 C2orf92 ZNF875 PLEKHA3 NHLRC2 RNF11 PCYOX1 UEVLD ZNF737 SEL1L ZNF571 DDHD2 CCDC144BP ZNF529 ARB2A LRRC37A3 ZFP14 ASH1L TTC3 ZNF292 NR3C1 KDM7A
RP11-266K4.1 ZFP90 ARHGEF35 RSF1 SCRN3 CA5B CHMP1B2P TAPT1 F8 AL354822.1 KIAA0753 ZNF527 ZFP28 TASOR LATS1 SLC33A1 TAF1 ZNF432 FGF14 NEGR1 SGPP1 UBXN2B ZNF83 EPDR1 CFAP206
ZFYVE9 CLCC1 SLC30A4 CPN2 RABGEF1 HERC4 MAP9 ZNF252P USP12 UBE2Q2P1 CASK SCAND2P THUMPD1 IDS CFAP44 ZNF780B PRKAR1A MON2 BMPR1A WDFY3 ZNF790 ZNF616 DMXL1 PPIP5K1 SOS2
HEATR5B NEK1 CEPT1 ZNF415 ATP7A BNIP2 ZNF546 SKAP2 ZBTB11 MLANA SIPA1L1 TDRD3 EXOC5 ZBTB37 NFAT5 ARSG CEP126 KMT2C DOCK5 ZNF320 ZNF566 IBTK GPATCH2L CASD1 ZNF780A
